Organism: Homo sapiens
Source: miEAA, NPInter mature

microRNAs (9):
- hsa-miR-543
- hsa-miR-384
- hsa-miR-493-5p
- hsa-miR-299-3p
- hsa-miR-892c-3p
- hsa-miR-216a-3p
- hsa-miR-181b-3p
- hsa-miR-4262
- hsa-miR-335-3p

microRNA set: NONHSAG033049
